46,XX Sex Reversal with Dysgenesis of Kidneys, Adrenals, and Lungs
Rattus norvegicus, Rat Genome Database disease ontology annotations

Identifier: DOID:9008540
Synonyms: SERKAL; SERKAL SYNDROME; Sex Reversal, Female, with Dysgenesis of Kidneys, Adrenals, and Lungs
Parent terms: is a 46,XX sex reversal; is a kidney disease; is a lung disease; is a Respiratory System Abnormalities; is a adrenal gland disease
Evidence codes: ISO sequence orthology

Genes annotated directly (1):
- Wnt4 (Wnt family member 4): ISO from OMIM; ISO from ClinVar PMID:25741868
